Organism: Homo sapiens
Source: Enrichr library DisGeNET
Set type: genes associated with a disease
Resource: https://www.disgenet.org

Genes (22):
TNFRSF1A, FCGR3A, MEFV, DNLZ, PSMD12, FCGR3B, PIK3R3, IL2RA, POLG2, H3P44, ERG, DOCK11, FOS, P4HB, FSCN1, NLRP3, IL18R1, CD14, EBI3, MVK, MPP1, TNF

Gene set: Tumor Necrosis Factor Receptor 1-Associated Periodic Syndrome
